Organism: Mus musculus
Source: Enrichr library MGI Mammalian Phenotype 2017
Set type: genes associated with a phenotype

Genes (16):
- Ntrk2 (neurotrophic tyrosine kinase, receptor, type 2)
- Ing2 (inhibitor of growth family, member 2)
- Osr1 (odd-skipped related transcription factor 1)
- Cacna1a (calcium channel, voltage-dependent, P/Q type, alpha 1A subunit)
- Gstk1 (glutathione S-transferase kappa 1)
- Tbrg1 (transforming growth factor beta regulated gene 1)
- Atp7a (ATPase, copper transporting, alpha polypeptide)
- Uqcrfs1 (ubiquinol-cytochrome c reductase, Rieske iron-sulfur polypeptide 1)
- Hhex (hematopoietically expressed homeobox)
- Phf13 (PHD finger protein 13)
- Gpat4 (glycerol-3-phosphate acyltransferase 4)
- Dlk1 (delta like non-canonical Notch ligand 1)
- Mir1a-2 (microRNA 1a-2)
- Gnao1 (guanine nucleotide binding protein, alpha O)
- Slc6a5 (solute carrier family 6 (neurotransmitter transporter, glycine), member 5)
- Tyr (tyrosinase)

Set: MP:0010769 abnormal survival
